Disease: mitochondrial complex IV deficiency nuclear type 13
Species: Danio rerio
Database: Alliance of Genome Resources disease annotations
Description: A COX deficiency, infantile mitochondrial myopathy that has material basis in homozygous or compound heterozygous mutation in the COA6 gene on chromosome 1q42.
Identifier: DOID:0080360
Synonyms: CEMCOX4; COA6-RELATED CONDITION; fatal infantile cardioencephalomyopathy due to cytochrome c oxidase (COX) deficiency-4; fatal infantile cardioencephalomyopathy due to cytochrome c oxidase deficiency 4; MC4DN13
Parent terms: is a COX deficiency, infantile mitochondrial myopathy; is a autosomal recessive disease
Evidence codes: IEA electronic annotation

Associated genes (1):
- coa6 (cytochrome c oxidase assembly factor 6): implicated via orthology, IEA based on COA6 (Hsa)
